# Lymphoma, AIDS-Related

Organism: Rattus norvegicus
Source: Rat Genome Database disease ontology annotations
Evidence codes: ISO sequence orthology

B-cell lymphoid tumors that occur in association with AIDS. Patients often present with an advanced stage of disease and highly malignant subtypes including BURKITT LYMPHOMA; IMMUNOBLASTIC LARGE-CELL LYMPHOMA; PRIMARY EFFUSION LYMPHOMA; and DIFFUSE, LARGE B-CELL, LYMPHOMA. The tumors are often disseminated in unusual extranodal sites and chromosomal abnormalities are frequently present. It is likely that polyclonal B-cell lymphoproliferation in AIDS is a complex result of EBV infection, HIV antigenic stimulation, and T-cell-dependent HIV activation.

Genes annotated directly (5):
- Tfrc (transferrin receptor): treatment, ISO PMID:26325374
- Aicda (activation-induced cytidine deaminase): disease progression, ISO PMID:18090274
- Sdc1 (syndecan 1): ISO PMID:11157493
- Csf2 (colony stimulating factor 2): ISO from CTD PMID:7680712
- Csf3 (colony stimulating factor 3): ISO from CTD PMID:12176798

Identifier: DOID:9000242
Synonyms: AIDS Associated Lymphoma; AIDS-Associated Lymphomas; AIDS-Related Lymphomas; HIV Related Lymphoma; HIV-Related Lymphomas
Parent terms: is a B-cell lymphoma
